Organism: Danio rerio
Source: Gene Ontology annotations
Aspect: biological process
Evidence codes: IBA biological aspect of ancestor; IEA electronic annotation; ISS sequence or structural similarity

Genes annotated directly (3):
- rrm1 (ribonucleotide reductase M1 polypeptide): involved in, IEA; ISS; IBA
- rrm2 (ribonucleotide reductase M2 polypeptide): involved in, IEA; IBA
- rrm2b (ribonucleotide reductase M2 b): involved in, IEA; IBA

GO term: deoxyribonucleotide biosynthetic process
The chemical reactions and pathways resulting in the formation of a deoxyribonucleotide, a compound consisting of deoxyribonucleoside (a base linked to a deoxyribose sugar) esterified with a phosphate group at either the 3' or 5'-hydroxyl group of the sugar.
Identifier: GO:0009263
Synonyms: deoxyribonucleotide anabolism; deoxyribonucleotide biosynthesis; deoxyribonucleotide formation; deoxyribonucleotide synthesis
Parent terms: is a biosynthetic process; is a deoxyribonucleotide metabolic process
